RPI002 004071
Homo sapiens, miEAA, NPInter mature

microRNAs (3):
- hsa-miR-181b-3p
- hsa-miR-384
- hsa-miR-6504-3p
